negative regulation of metanephric glomerular mesangial cell proliferation (GO:0072302)
Mus musculus, miEAA, GO Annotations indirect mature

microRNAs (1):
- mmu-miR-124-3p
